# GO0045918 negative regulation of cytolysis

Organism: Mus musculus
Source: miEAA, miRWalk GO mature

microRNAs (1):
mmu-miR-124-3p
